Organism: Rattus norvegicus
Source: Gene Ontology annotations
Aspect: molecular function
Evidence codes: IBA biological aspect of ancestor; IEA electronic annotation; ISO sequence orthology; ISS sequence or structural similarity

Genes annotated directly (3):
- Il15ra: enables, IEA; IBA; ISO
- Il2rb: enables, ISS; ISO
- Il2rg: enables, ISO

GO term: interleukin-15 receptor activity
Combining with interleukin-15 and transmitting the signal from one side of the membrane to the other to initiate a change in cell activity.
Identifier: GO:0042010
Synonyms: IL-15 receptor activity; IL-15R
Parent terms: is a cytokine receptor activity
